ETS2-20176728-TROPHOBLAST STEM CELLS-MOUSE
Mus musculus (genes given as human orthologs), Harmonizome dataset ChEA Transcription Factor Binding Site Profiles

Study: PMID:20176728
Set type: transcription factor binding site profile
Association: gene-transcription factor binding site profile associations from low-throughput or high-throughput transcription factor functional studies
Measurement: association by data aggregation

Genes (206):
ABCB8, ACSM2A, ACTR3, ADO, AEN, AFMID, AGAP2, AIFM1, AKTIP, ANKS3, AP3M1, APBB2, APOF, ARSA, ARX, ATF3, ATG7, ATP5MG, ATP8B3, BCL9, BRK1, C14orf119, CADM3, CAPS2, CCT3,
CCT8L2, CD5L, CDC42EP3, CDYL, CENPU, CHIC2, CHMP5, CISD1, CITED1, CITED2, CLRN1, CMTM8, CNDP2, CNOT8, CNTNAP2, COASY, COQ8A, CRH, CRTC3, DHRS7, DNAJC10, DTD2, DTX3, DYNC1LI1, EFNB3,
EHMT2, EIF3D, EIF4ENIF1, ELL, EMX2, EPHB1, EPOR, EPS15, ERVFRD-1, EXOSC2, EXT2, EXTL1, FAM3D, FBXL12, FKBP14, FOXJ2, FOXK1, FOXO3, G3BP2, GALNT17, GALR1, GCLC, GDPD5, GHDC, GLI1,
GLYCTK, GPALPP1, GPC6, GRB7, GSTP1, HAUS8, HYAL2, INTS10, INTS4, ITGA3, ITGB1BP1, KANSL3, KCNJ4, KCNK3, KDELR3, KDSR, KGD4, KLF5, KLF7, KRT19, LAMB2, LARGE1, LIMA1, LNPEP, LNX2,
LRATD2, LSM8, MAGOHB, MAK16, MAMSTR, MBP, MCEMP1, METTL17, MGAT5, MICAL2, MINPP1, MMP17, MNT, MRPL52, MTPN, MUC20, NCAM1, NDEL1, NEDD4L, NFATC1, NFATC4, NFKBIZ, NIPSNAP1, NOTCH3, ORAI1,
OSBPL3, OSBPL5, P3H3, PAN2, PAOX, PCDHGB1, PDE8A, PFKFB2, PIGM, PIGV, PIP4K2C, PLCG2, PLEKHM1, POFUT3, POR, PRDM16, PRPF3, PRPF4, PSMA6, PTMA, PTPN3, RAB5B, RAP2A, RAP2B, RBM26,
RCE1, RIMOC1, RNASE4, RNFT2, RTBDN, RTKN, SCAMP1, SELENOV, SEMA6A, SFXN5, SHMT1, SIAH2, SLC12A7, SLC25A51, SMARCD2, SNAPIN, SNRNP48, SNRPD2, SOS1, SPPL2A, SPRED2, SPRY1, SSRP1, SWAP70, SYT7,
TAGLN2, TCAF1, TLE3, TM9SF2, TMEM121B, TMEM253, TNRC18, TP53, TRAPPC9, TRIM31, TSPAN31, TUFM, TUT7, UBAP1, UBC, UNC5A, USP2, USP3, USP48, WDR74, WIPF2, WWOX, XBP1, YBX3, ZBTB7B,
ZCCHC14, ZFAND2B, ZMIZ1, ZNF423, ZNF704, ZSWIM1
